GO term: channel activity
Species: Candidozyma auris
Database: Gene Ontology annotations
Description: Enables the energy-independent facilitated diffusion of a solute through a transmembrane aqueous pore or channel. Stereospecificity is not exhibited but this transport may be specific for a particular molecular species or class of molecules.
Identifier: GO:0015267
Synonyms: channel/pore class transporter activity; nonselective channel activity
Parent terms: is a passive transmembrane transporter activity
Child terms with annotated genes: monoatomic ion channel activity (19); ammonium channel activity (4); gated channel activity (9)
Aspect: molecular function
Evidence codes: IEA electronic annotation

Genes annotated directly (1):
- B9J08_000928: enables, IEA

Further genes annotated to more specific terms (23):
B9J08_000405, B9J08_000473, B9J08_000501, B9J08_000591, B9J08_000982, B9J08_002815, B9J08_003664, B9J08_005522, CCH1, CJI97_000027, CJI97_000405, CJI97_001001, CJI97_001356, CJI97_002683, CJI97_002871, CJI97_003476, CJI97_003582, CJI97_003739, CJI97_004018, CJI97_004574, CJI97_005222, CJI97_005432, CJI97_005594
